Gene set: Signaling by ERBB2
Species: Homo sapiens
Database: Harmonizome dataset Reactome Pathways 2024
Link: https://reactome.org/PathwayBrowser/#/R-HSA-1227986
Set type: pathway
Association: protein-pathway associations from curated pathways
Measurement: association by literature curation

Genes (50):
PRKCA, PTPN12, PTPN18, GRB7, CUL5, KRAS, PTK6, UBB, HBEGF, ERBB2, SHC1, CDC37, HSP90AA1, AKT2, ERBB3, MEMO1, SOS1, EGF, BTC, PIK3CA, FYN, USP8, NRG1, PRKCE, NRG2,
SRC, NRG4, UBC, ERBIN, DIAPH1, UBA52, HRAS, ERBB4, PLCG1, EGFR, STUB1, MATK, PRKCD, AKT3, AKT1, GAB1, PIK3R1, EREG, NRG3, GRB2, RHOA, RNF41, RPS27A, YES1, NRAS
